Organism: Homo sapiens
Source: Enrichr library ARCHS4 TFs Coexp
Set type: genes whose expression correlates most with the named gene across public RNA-seq samples
Resource: http://amp.pharm.mssm.edu/archs4

Genes (299):
TMEM33, RP4-635E18.9, SBNO1, ING3, RBBP4, RBM6, CAPZA1, CEP290, SEMA3A, ZFP37, FOXG1, RP3-419C19.3, MORF4L1, FAM234B, MIDEAS, SRGAP2C, MRPS21P8, XRCC2, NUSAP1, RP11-357G3.2, C18orf54, LCOR, USP31, PDS5B, COPS6,
CSNK1A1, ENAH, WTAP, CSNK2A1, FAM76A, INTS6, RRP8, DCP2, ZFX, LARP4B, SKA2, ZNF814, INSR, NOP58, HELLS, INO80D, SET, RP11-611O2.3, BPTF, OPN1SW, PAFAH1B2, MTF2, NEK1, RP5-1000K24.2, DCUN1D1,
CASK, RRP15, CASP2, GOLGA4, FRMD4B, ZFP62, TMTC3, SOX4, DNAJA2, UBE2G1, DAAM1, UBR1, CHD7, POU2F3, TRA2A, SENP5, NHSL1, MYO3B, UBA6, ANKRD40, MAP1B, ZNF518B, GJC1, SHPRH, UBE2W,
PBOV1, RP11-52B19.1, FAM117B, ACAT2, ZMYND8, ZNF326, RPS23P10, ADD2, TP53BP1, SRSF6, PSMD12, SAMD8, SRSF7, ABC7-42418200C9.1, IP6K2, RSRC1, ZNF266, RP11-631M6.2, EMX1, MDM4, AEBP2, MIMS1, ZNF558, SF3B1, DCLRE1C,
HAUS3, TRIM59, SPDYA, NUP50, KANSL2, VIRMA, THUMPD1, UQCRHL, CSTF1, LYSMD1, TBC1D24, CARM1LP, MARCKS, ETNK1, RP11-726G1.1, RP11-749H20.3, RANBP17, HNRNPH1, CNOT9, TTC33, CLCN3P1, ACVR2A, CENPE, MIER1, RP4-673D20.3,
PAN3, SYCP3, PPP1CB, RP11-453N18.1, CNOT7, ATR, CACUL1, SMC6, RAP2B, KPNA6, CSNK2A2, POGZ, GLYATL1P2, PPP6R3, KCNJ14, ZNF286B, ZNF79, SUZ12P1, NR6A1, THAP12P9, MCM8, ANKRD26, CTD-2298J14.1, BRD3, RASAL2,
ZNF583, MORC2, TEFM, PTBP2, AGO1, PCBD2, DPYSL2, NUGGC, THRAP3, ZNF284, PHACTR2, MAPK1IP1L, TAF1B, SLC30A7, SKIL, MTPAP, WNT3, CTTN, TMEM41B, PABPC1P11, BROX, TIMMDC1, SKIDA1, SOX11, USP22,
TSC22D2, ARF6, STX18, MRPL22, RP4-765C7.2, ZNF66, STRN3, EIF1AD, SYNC, RP11-551L14.8, CDKL1, MMACHC, ATRX, UTP20, RIMKLB, NAA15, RP11-386I23.1, TCF4, PUM2, ANKRD10, DDX51, ARK2C, NUDT3, IAH1, NUDT19,
C3orf70, GAN, CDCA8, ZIC2, OVOS2P, ZC3H4, DNMT3A, MN1, NFIA, C6orf141, SLX4IP, C6orf62, TOR1AIP2, SALL4, RP11-1264N5.1, GOLGA2P9, FAXC, IGDCC4, TGFBR1, TCP11L1, TLK1, BARD1, WNK3, NFIB, RP11-599J14.2,
ZNF532, EYA3, MARCHF6, TRIM45, CXADR, TBL1XR1, CTCF, CBX5, KCNQ3, TGIF2, NUP160, EFR3B, LSM12, TULP4, RPUSD4, ELOVL6, SMAD2, ZNF121, ANP32E, FAM171B, ATAD5, IARS2P1, RO60, CABLES2, ZNF195,
BAG4, ATP5MGP4, ARID2, SNX27, PAN2, CCDC138, TUT4, LCLAT1, RP11-767L7.1, ROR2, TIAL1, EIF4E, OR6M1, CEP95, FAM110B, EIF2S3, EAF1, TSPYL1, RAD52, OTUD6A, SERINC5, SAR1A, NUTF2, ZNF286A, STK31,
AFG2A, ARL17B, ZNF8, CTD-2311M21.2, PAXBP1, DNAJC16, SLC6A15, MPDZ, MGA, VSIG10, RBBP6, MMS22L, CARMIL1, RAP2C, PHIP, SRGAP2B, INTS6L, THAP10, SRSF10, SRSF3, SH2D6, RPP38, RP11-83M16.4, DHX36

Gene set: ADNP human tf ARCHS4 coexpression
